Relations of Homo sapiens CDC14B in curated interaction databases, through Pathway Commons

CDC14B interacts with AATF (IntAct/BioGRID) [PMID 27880917]; AHCYL2 (BioGRID) [PMID 33961781]; ALK (IntAct) [PMID 14968112]; ANKRD28 (BioGRID) [PMID 33961781]; ANKRD44 (BioGRID) [PMID 33961781]; ANKRD50 (BioGRID) [PMID 33961781]; ANKRD52 (BioGRID) [PMID 33961781]; ATAD5 (IntAct/BioGRID) [PMID 27880917]; ATF2 (BIND) [PMID 15546613]; AURKB (IntAct/BioGRID) [PMID 27880917]; BCL10 (IntAct/BioGRID) [PMID 24412244]; BMS1 (IntAct/BioGRID) [PMID 27880917]; BRD2 (IntAct/BioGRID) [PMID 27880917]; BRD3 (IntAct/BioGRID) [PMID 27880917]; BUB1 (IntAct/BioGRID) [PMID 24412244]; C1QBP (IntAct/BioGRID) [PMID 27880917]; C5orf22 (BioGRID) [PMID 33961781]; CACTIN (IntAct/BioGRID) [PMID 27880917]; CBX2 (IntAct/BioGRID) [PMID 27880917]; CBX8 (IntAct/BioGRID) [PMID 27880917]; CCDC86 (IntAct/BioGRID) [PMID 27880917]; CCND1 (IntAct/BioGRID) [PMID 24412244]; CDCA2 (IntAct/BioGRID) [PMID 27880917]; CDCA8 (IntAct/BioGRID) [PMID 27880917]; CDKN2A (IntAct/BioGRID) [PMID 24412244].
CDC14B interacts with CEBPZ (IntAct/BioGRID) [PMID 27880917]; CENPC (IntAct/BioGRID) [PMID 27880917]; CHEK1 (BioGRID) [PMID 21301228]; CIRBP (BioGRID) [PMID 27432908]; CSNK2A1 (IntAct/BioGRID) [PMID 27880917]; DCAF16 (BioGRID) [PMID 33961781]; DDX27 (IntAct/BioGRID) [PMID 27880917]; DDX31 (IntAct/BioGRID) [PMID 27880917]; DDX50 (IntAct/BioGRID) [PMID 27880917]; DEK (IntAct/BioGRID) [PMID 27880917]; DLC1 (IntAct/BioGRID) [PMID 24412244]; DNMT1 (IntAct/BioGRID) [PMID 27880917]; E2F1 (BIND) [PMID 11799067]; E2F4 (BIND) [PMID 11799067, 15525513, 15782160]; ELOA (IntAct/BioGRID) [PMID 27880917]; ESF1 (IntAct/BioGRID) [PMID 27880917]; FTSJ3 (IntAct/BioGRID) [PMID 27880917]; FZR1 (IntAct/BioGRID) [PMID 18662541]; GADD45GIP1 (BioGRID) [PMID 27432908]; GINS1 (BioGRID) [PMID 33961781]; GINS2 (BioGRID) [PMID 33961781]; GINS3 (BioGRID) [PMID 33961781]; GINS4 (BioGRID) [PMID 33961781]; GLYR1 (IntAct/BioGRID) [PMID 27880917]; GNL2 (IntAct/BioGRID) [PMID 27880917].
CDC14B interacts with GRHPR (IntAct/BioGRID) [PMID 24981860]; GTF2E1 (IntAct/BioGRID) [PMID 27880917]; GTF2F1 (IntAct/BioGRID) [PMID 27880917]; HELLS (IntAct/BioGRID) [PMID 27880917]; HMGA1 (IntAct/BioGRID) [PMID 27880917]; HMGB1 (IntAct/BioGRID) [PMID 27880917]; HMGCS1 (BioGRID) [PMID 33961781]; HNRNPL (BioGRID) [PMID 28611215]; JUN (BIND) [PMID 15546613]; KIF22 (IntAct/BioGRID) [PMID 27880917]; KRI1 (IntAct/BioGRID) [PMID 27880917]; L3MBTL3 (IntAct/BioGRID) [PMID 27880917]; LY6G5B (BioGRID) [PMID 27432908]; MAPK12 (BioGRID) [PMID 20236090]; MAZ (IntAct/BioGRID) [PMID 27880917]; MCC (IntAct/BioGRID) [PMID 24412244]; MECP2 (BIND) [PMID 14633992]; MFAP1 (IntAct/BioGRID) [PMID 32296183]; MLH3 (IntAct/BioGRID) [PMID 24412244]; MRPL13 (BioGRID) [PMID 27432908]; MRPL16 (BioGRID) [PMID 27432908]; MRPL19 (BioGRID) [PMID 27432908]; MRPL46 (BioGRID) [PMID 27432908]; MRPL47 (BioGRID) [PMID 27432908]; MRPL48 (BioGRID) [PMID 27432908].
CDC14B interacts with MRPS10 (BioGRID) [PMID 27432908]; MRPS11 (BioGRID) [PMID 27432908]; MRPS14 (BioGRID) [PMID 27432908]; MRPS15 (BioGRID) [PMID 27432908]; MRPS16 (BioGRID) [PMID 27432908]; MRPS2 (BioGRID) [PMID 27432908]; MRPS21 (BioGRID) [PMID 27432908]; MRPS23 (BioGRID) [PMID 27432908]; MRPS24 (BioGRID) [PMID 27432908]; MRPS25 (BioGRID) [PMID 27432908]; MRPS26 (BioGRID) [PMID 27432908]; MRPS28 (BioGRID) [PMID 27432908]; MRPS33 (BioGRID) [PMID 27432908]; MRPS34 (BioGRID) [PMID 27432908]; MRPS6 (BioGRID) [PMID 27432908]; MRPS7 (BioGRID) [PMID 27432908]; MSH2 (IntAct/BioGRID) [PMID 24412244, 27880917]; MSH6 (IntAct/BioGRID) [PMID 27880917]; MTDH (BioGRID) [PMID 22199357]; MYBBP1A (IntAct/BioGRID) [PMID 27880917]; NAT10 (IntAct/BioGRID) [PMID 27880917]; NCOR1 (BIND) [PMID 15729358]; NCOR2 (BIND) [PMID 15729358]; NIFK (IntAct/BioGRID) [PMID 27880917]; NMNAT1 (BioGRID) [PMID 27432908].
CDC14B interacts with NOC3L (IntAct/BioGRID) [PMID 27880917]; NOC4L (IntAct/BioGRID) [PMID 27880917]; NOL10 (IntAct/BioGRID) [PMID 27880917]; NOP14 (IntAct/BioGRID) [PMID 27880917]; NOP16 (BioGRID) [PMID 27432908]; NOP53 (IntAct/BioGRID) [PMID 27880917]; NPM1 (IntAct) [PMID 14968112]; NSD2 (IntAct/BioGRID) [PMID 27880917]; NSD3 (IntAct/BioGRID) [PMID 27880917]; NUCKS1 (IntAct/BioGRID) [PMID 27880917]; NUDT16 (BioGRID) [PMID 27432908]; NUSAP1 (IntAct/BioGRID) [PMID 27880917]; PES1 (IntAct/BioGRID) [PMID 27880917]; PHF2 (IntAct/BioGRID) [PMID 27880917]; PHF8 (IntAct/BioGRID) [PMID 27880917]; PHKA2 (BioGRID) [PMID 33961781]; PIAS2 (BIND) [PMID 15580267]; PINX1 (IntAct/BioGRID) [PMID 27880917]; POLR2A (BIND) [PMID 15899964]; PPP1R12A (BioGRID) [PMID 33961781]; PPP6R2 (BioGRID) [PMID 33961781]; PRC1 (BioGRID) [PMID 31586073]; PRKAB2 (IntAct/BioGRID) [PMID 32296183]; PRPF38A (IntAct/BioGRID) [PMID 27880917]; PSMB1 (IntAct/BioGRID) [PMID 32296183].
CDC14B interacts with RBL2 (BIND) [PMID 15525513]; RNF169 (IntAct/BioGRID) [PMID 27880917]; RPL26 (BioGRID) [PMID 27432908]; RPL36 (IntAct/BioGRID) [PMID 27880917]; RPL36AL (BioGRID) [PMID 27432908]; RPS10P5 (BioGRID) [PMID 27432908]; RPS12 (BioGRID) [PMID 27432908]; RPS19BP1 (BioGRID) [PMID 27432908]; RRP12 (IntAct/BioGRID) [PMID 27880917]; RRP1B (IntAct/BioGRID) [PMID 27880917]; SDAD1 (IntAct/BioGRID) [PMID 27880917]; SIRT2 (IntAct/HPRD) [PMID 12697818]; SKP2 (BioGRID) [PMID 18239684, 19686743]; SMAD4 (IntAct/BioGRID) [PMID 24412244]; SNRNP70 (BioGRID) [PMID 27432908]; SPANXN2 (IntAct/BioGRID) [PMID 32296183]; SRFBP1 (IntAct/BioGRID) [PMID 27880917]; SRP14 (BioGRID) [PMID 27432908]; SRSF9 (BioGRID) [PMID 27432908]; STK11 (IntAct/BioGRID) [PMID 24412244]; SUB1 (IntAct/BioGRID) [PMID 27880917]; TAF1 (BIND) [PMID 15899964]; TEX10 (IntAct/BioGRID) [PMID 27880917]; TFAM (BioGRID) [PMID 27432908]; THNSL1 (BioGRID) [PMID 33961781].
CDC14B interacts with TOP3B (BioGRID) [PMID 35748872]; TP53 (BioGRID/HPRD) [PMID 10644693]; TRIM36 (BioGRID) [PMID 33961781]; TSR1 (IntAct/BioGRID) [PMID 27880917]; UBTF (IntAct/BioGRID) [PMID 27880917]; USP36 (IntAct/BioGRID) [PMID 27880917]; USP47 (BioGRID) [PMID 33961781]; UTP3 (IntAct/BioGRID) [PMID 27880917]; WIZ (IntAct/BioGRID) [PMID 27880917]; XPOT (IntAct/BioGRID) [PMID 27880917]; XRCC1 (IntAct/BioGRID) [PMID 27880917]; ZC3HAV1L (BioGRID) [PMID 27432908]; ZKSCAN4 (IntAct/BioGRID) [PMID 27880917]; ZNF174 (IntAct/BioGRID) [PMID 27880917]; ZNF280C (IntAct/BioGRID) [PMID 27880917]; ZNF362 (IntAct/BioGRID) [PMID 27880917]; ZNF512 (IntAct/BioGRID) [PMID 27880917]; ZNF512B (IntAct/BioGRID) [PMID 27880917]; ZNF696 (IntAct/BioGRID) [PMID 32296183].